very long-chain fatty acid catabolic process
Sus scrofa, Gene Ontology annotations

The chemical reactions and pathways resulting in the breakdown of a very long-chain fatty acid. A very long-chain fatty acid has an aliphatic tail containing more than 22 carbons.

Identifier: GO:0042760
Synonyms: very-long-chain fatty acid breakdown; very-long-chain fatty acid catabolic process; very-long-chain fatty acid catabolism; very-long-chain fatty acid degradation
Parent terms: is a very long-chain fatty acid metabolic process; is a fatty acid catabolic process
Child terms with annotated genes: very long-chain fatty acid beta-oxidation (1)
Aspect: biological process
Evidence codes: IBA biological aspect of ancestor; IEA electronic annotation

Genes annotated directly (4):
- ABCD1 (ATP binding cassette subfamily D member 1): involved in, IBA; IEA
- ABCD2 (ATP binding cassette subfamily D member 2): involved in, IBA; IEA
- ABCD3 (ATP binding cassette subfamily D member 3): involved in, IBA; IEA
- ABCD4 (ATP binding cassette subfamily D member 4): involved in, IBA

Further genes annotated to more specific terms (1):
- ACOX1 (acyl-CoA oxidase 1)
